Chronic idiopathic urticaria
Homo sapiens, DisGeNET, all sources

UMLS: C0578870
Class: Disease or Syndrome

Score 0.1 to 0.3 (1):
CRP

Score below 0.1, mostly text-mined (88):
- IGHE (immunoglobulin heavy constant epsilon)
- IL17A (interleukin 17A)
- IL6 (interleukin 6)
- TNF (tumor necrosis factor)
- FLG (filaggrin)
- CXCL8 (C-X-C motif chemokine ligand 8)
- TPO (thyroid peroxidase)
- IL24 (interleukin 24)
- ARSA (arylsulfatase A)
- IFNG (interferon gamma)
- IL10 (interleukin 10)
- ENPP3 (ectonucleotide pyrophosphatase/phosphodiesterase 3)
- TAC1 (tachykinin precursor 1)
- TPT1 (tumor protein, translationally-controlled 1)
- SERPINA3 (serpin family A member 3)
- AOC1 (amine oxidase copper containing 1)
- ACTG1 (actin gamma 1)
- ACTG2 (actin gamma 2, smooth muscle)
- ALOX5AP (arachidonate 5-lipoxygenase activating protein)
- DST (dystonin)
- C5AR1 (complement C5a receptor 1)
- CALCA (calcitonin related polypeptide alpha)
- CAST (calpastatin)
- CD5L (CD5 molecule like)
- CD28 (CD28 molecule)
- CD63 (CD63 molecule)
- CD69 (CD69 molecule)
- CDH5 (cadherin 5)
- CFL1 (cofilin 1)
- COL17A1 (collagen type XVII alpha 1 chain)
- DNMT1 (DNA methyltransferase 1)
- ERBB4 (erb-b2 receptor tyrosine kinase 4)
- F2 (coagulation factor II, thrombin)
- FCER1A (Fc epsilon receptor Ia)
- FCER2 (Fc epsilon receptor II)
- HRH1 (histamine receptor H1)
- HSPA4 (heat shock protein family A (Hsp70) member 4)
- IL1A (interleukin 1 alpha)
- IL1B (interleukin 1 beta)
- IL2 (interleukin 2)
- IL2RA (interleukin 2 receptor subunit alpha)
- IL4 (interleukin 4)
- IL5 (interleukin 5)
- IL13 (interleukin 13)
- ISG20 (interferon stimulated exonuclease gene 20)
- KLKB1 (kallikrein B1)
- LPL (lipoprotein lipase)
- LTC4S (leukotriene C4 synthase)
- MMP9 (matrix metallopeptidase 9)
- MPO (myeloperoxidase)
- MT-CO2 (mitochondrially encoded cytochrome c oxidase II)
- PECAM1 (platelet and endothelial cell adhesion molecule 1)
- PTGDR (prostaglandin D2 receptor)
- PTGDS (prostaglandin D2 synthase)
- PTGS2 (prostaglandin-endoperoxide synthase 2)
- CCL2 (C-C motif chemokine ligand 2)
- CCL17 (C-C motif chemokine ligand 17)
- SOAT1 (sterol O-acyltransferase 1)
- TACR1 (tachykinin receptor 1)
- TGFB1 (transforming growth factor beta 1)
- THBS1 (thrombospondin 1)
- TLR4 (toll like receptor 4)
- TPM4 (tropomyosin 4)
- TSHR (thyroid stimulating hormone receptor)
- VEGFA (vascular endothelial growth factor A)
- TNFSF14 (TNF superfamily member 14)
- SOCS3 (suppressor of cytokine signaling 3)
- FHL5 (four and a half LIM domains 5)
- FGL2 (fibrinogen like 2)
- PTGDR2 (prostaglandin D2 receptor 2)
- ACOT7 (acyl-CoA thioesterase 7)
- KLK5 (kallikrein related peptidase 5)
- PHGDH (phosphoglycerate dehydrogenase)
- HPGDS (hematopoietic prostaglandin D synthase)
- FLVCR1 (FLVCR choline and heme transporter 1)
- ICOS (inducible T cell costimulator)
- IL22 (interleukin 22)
- IL21 (interleukin 21)
- IL33 (interleukin 33)
- NLRP3 (NLR family pyrin domain containing 3)
- HT (Hashimoto thyroiditis)
- ACTBL2 (actin beta like 2)
- IL31 (interleukin 31)
- MIR125A (microRNA 125a)
- POTEKP (POTE ankyrin domain family member K, pseudogene)
- POTEM (POTE ankyrin domain family member M)
- HLP (hyperkeratosis lenticularis perstans)
- MTCO2P12 (MT-CO2 pseudogene 12)
